Organism: Dictyostelium discoideum
Source: Gene Ontology annotations
Aspect: cellular component
Evidence codes: IBA biological aspect of ancestor; IEA electronic annotation

Genes annotated directly (3):
- DDB_G0270096 (hypothetical protein): part of, IEA; IBA
- DDB_G0277211 (DEAD/DEAH box helicase): part of, IBA
- DG1091 (tetratricopeptide-like helical domain-containing protein): part of, IEA; IBA

GO term: Ski complex
A protein complex that regulates RNA degradation by the exosome complex. In Saccharomyces the complex has a heterotetrameric stoichiometry consisting of one copy each of Ski2p and Ski3 and two copies of Ski8p.
Identifier: GO:0055087
Parent terms: is a protein-containing complex; part of cytoplasm
